GLABRIDIN
Homo sapiens, Probes & Drugs

Targets (8):
- CYP3A4 (cytochrome P450 family 3 subfamily A member 4): biochemical pActivity 5.16
- PPO1: biochemical pActivity 7.0
- PPO2: biochemical pActivity 7.0
- PPO3: biochemical pActivity 7.0
- PPO4: biochemical pActivity 7.0
- PTPN1 (protein tyrosine phosphatase non-receptor type 1): biochemical pActivity 4.32
- TTR (transthyretin): biochemical pActivity 5.19
- TYR (tyrosinase): biochemical pActivity 7.05
